# Macules hereditary congenital hypopigmented and hyperpigmented

Organism: Homo sapiens
Source: Enrichr library Rare Diseases AutoRIF ARCHS4 Predictions
Set type: genes associated with a disease
Resource: https://amp.pharm.mssm.edu/geneshot/

Genes (200):
AARS1, ABCB10P4, ABL1, ACTR2, ADAM9, ADIPOR2, AFF4, AHCTF1, ANAPC1, ANKRD17, ANLN, AP2B1, ARCN1, ARFGEF2, ARHGAP11A, ARHGAP35, ARHGEF12, ASCC3, ATP11B, ATP13A3, BIRC6, BLTP2, BMP2K, BPNT2, CANX,
CAPRIN1, CCDC47, CD2AP, CDC42BPB, CDC50A, CHD4, CHML, CKAP5, CLIC4, CLTC, CNOT1, CPD, CPED1, CTNNA1, CTNND1, CYFIP1, DDX17, DDX21, DDX42, DHX9, DIP2B, DMXL1, DOCK1, DPY19L1, DYNC1H1,
ECPAS, EIF3A, EIF3B, EIF4B, EIF4G1, EPB41L2, EPRS1, ERBIN, ESYT2, ETF1, FAM120A, FAM168B, FUBP3, GANAB, GARS1, GCN1, GNB4, GPR107, HDLBP, HEATR1, HECTD1, HIRA, HK1, HNRNPA3, HNRNPU,
HS2ST1, HSPA9, HTT, HUWE1, ICE1, IGF2R, INCENP, IPO5, IPO7, IQGAP1, ITGB1, KDM1A, KDM3B, KIF13A, KPNB1, KTN1, LAMC1, LARP1, LARP4, LMAN1, LMNB1, LRPPRC, LRRC59, MACF1, MAPK1,
MDN1, MED13, MED13L, MLEC, MTOR, MTPN, MYOF, NAA50, NCAPD2, NCAPG2, NCKAP1, NEMP1, NOTCH2, NSD1, NUFIP2, NUP153, NUP205, NUP58, NUP98, OSBP, OXSR1, PANK3, PDCD6IP, PDS5A, PKP4,
PPP3R1, PRAME, PRKDC, PRPF8, PRRC2A, PSME4, PTAR1, PTBP3, PTPN11, PURB, RAD21, RAD23B, RALGAPB, RANBP2, RCC2, RCOR1, RNF169, SFPQ, SLC7A1, SLK, SMC4, SMG1, SNRNP200, SP1, SP3,
SPCS3, SPTBN1, SSRP1, STRN, STT3B, SUPT6H, SYNCRIP, TANC1, TASOR2, TCF20, TFRC, TJP1, TM9SF3, TNPO1, TOMM20, TOPBP1, TPR, TPX2, TRAPPC10, TRIO, TRIP12, TRRAP, UBA2, UBAP2L, UBE2E1,
UBE3C, UBP1, UBQLN1, UBR4, UBR5, UGGT1, UHMK1, URB1, USP12, USP24, USP32, VPS13D, WDFY3, WDR26, WNK1, WWC2, XPO1, XPO5, XPOT, YBX1, YES1, ZC3H11A, ZDHHC20, ZDHHC5, ZFP91
